# midbrain

Organism: Danio rerio
Source: ZFIN single-gene phenotypes, by affected structure or process
Aspect: zebrafish anatomy

The brain region between the forebrain anteriorly and the hindbrain posteriorly, including the tectum dorsally and the midbrain tegmentum ventrally.

Genes whose perturbation gives this phenotype (238):
- gnl2: (physical object quality) gnl2<bw41c/bw41c> ZDB-PUB-110524-17
- cops6 (COP9 signalosome subunit 6): (decreased size) AB + MO1-cops6 ZDB-PUB-110426-5
- eif2b3: (monocyte increased amount) eif2b3<ck156a/ck156a> ZDB-PUB-210202-2; (neuronal stem cell increased amount) eif2b3<ck156a/ck156a> ZDB-PUB-210407-16; (cranial vasculature increased branchiness) eif2b3<ck156a/ck156a>; s843Tg ZDB-PUB-210202-2; 1 more
- apt: (quality) apt<m597> (AB) ZDB-PUB-060503-2
- utp15: (apoptotic) utp15<la1908/la1908>; la116Tg ZDB-PUB-111011-36
- acvr2ba: (apoptotic) WT + MO1-acvr2ba ZDB-PUB-050701-3
- rps4x: (aplastic) AB + MO1-rps4x ZDB-PUB-061229-22
- extl3: (dorsal region flattened) extl3<tm4/tm4> ZDB-PUB-970210-36
- let: (quality) let<m639> (AB) ZDB-PUB-060503-2
- cln3: (decreased size) TL + MO1-cln3 ZDB-PUB-160622-4
- lrrk2: (neuron decreased amount) kca2Tg; rk8Tg + MO1-lrrk2 + MO2-lrrk2 ZDB-PUB-100504-5; (increased amount) AB + MO3-lrrk2 ZDB-PUB-160608-2; (cell death increased frequency) lrrk2<tud113/tud113> ZDB-PUB-210914-13
- wnt8a: (decreased size) WT + MO1-wnt8a + MO2-wnt8a ZDB-PUB-011116-4
- ap1g1: (morphology) WT + MO2-ap1g1 ZDB-PUB-170405-7; (decreased amount) WT + MO2-ap1g1 ZDB-PUB-170405-7
- tbc1d23: (decreased size) knu3Tg + MO1-tbc1d23 ZDB-PUB-240228-9; (morphology) WT + MO1-tbc1d23 ZDB-PUB-191022-12; (morphology) knu3Tg + MO1-tbc1d23 ZDB-PUB-191022-12; 1 more
- aldoaa: (shape) WT + MO1-aldoaa ZDB-PUB-120510-20
- plod3: (decreased amount) plod3<vu222/vu222> ZDB-PUB-191102-11
- spock1: (metallopeptidase activity increased process quality) spock1<hm41/hm41>; s896Tg ZDB-PUB-230713-39; (blood vessel endothelial cell decreased amount) spock1<hm41/hm41>; s896Tg ZDB-PUB-230713-39; (pericyte decreased amount) spock1<hm41/hm41>; s896Tg ZDB-PUB-230713-39
- nop56: (decreased distribution) nop56<sa12582/sa12582> ZDB-PUB-220827-10; (decreased size) nop56<sa12582/sa12582> ZDB-PUB-220827-10
- pgap3: (decreased size) AB + MO1-pgap3 + MO4-tp53 ZDB-PUB-200731-13; (decreased amount) vu19Tg + MO1-pgap3 ZDB-PUB-200731-13
- elavl1b: (dilated) WT + MO1-elavl1b ZDB-PUB-150628-2
- otx1: (morphology) otx1<tud37Gt/tud37Gt> (AB) ZDB-PUB-150618-1
- unm_to15d: (pointed) unm_to15d<to15d/to15d> ZDB-PUB-970210-19
- vegfd: (lymph vessel has fewer parts of type endothelial cell) vegfd<uq9bh/uq9bh>; nz101Tg; y7Tg ZDB-PUB-170502-5; (lymph vessel has fewer parts of type endothelial cell) vegfd<uq9bh/uq9bh>; nim5Tg; nz101Tg; uq8bhTg ZDB-PUB-170502-5
- slincr: (increased amount) WT + MO1-slincr ZDB-PUB-170408-7
- shm: (quality) shm<mi158> ZDB-PUB-060503-2
- stk11: (decreased size) knu3Tg + MO2-stk11 ZDB-PUB-240228-9
- tnnt2a: (blood vasculature morphology) s843Tg + MO1-tnnt2a ZDB-PUB-120822-32; (blood vasculature has fewer parts of type blood vessel) s843Tg + MO1-tnnt2a ZDB-PUB-120822-32
- yy1a: (decreased size) WT + MO1-yy1a ZDB-PUB-160301-1
- csrnp1b (cysteine and serine rich nuclear protein 1b): (neuron decreased amount) WT + MO2-csrnp1b ZDB-PUB-090629-18
- scinlb: (opaque) WT + MO2-scinlb ZDB-PUB-090819-3
- fbl: (anatomical region necrotic) fbl<hi2581Tg/hi2581Tg> ZDB-PUB-180227-2
- nup93: (apoptotic) nup93<hi4Tg/hi4Tg> ZDB-PUB-970207-3
- cad: (cell death increased process quality) cad<sl23/sl23> ZDB-PUB-140113-22; (posterior margin increased width) cad<a52/a52> ZDB-PUB-131203-35
- clp1: (apoptotic) clp1<amc1/amc1> ZDB-PUB-140513-86
- ids: (axon decreased distribution) ids<ia200/ia200> ZDB-PUB-240417-9
- cep290: (hydrocephalic) cep290<sa1383/sa1383> ZDB-PUB-220614-4
- gria2a: (apoptotic process increased process quality) WT + MO1-gria2a ZDB-PUB-140514-8
- nomo: (GABAergic neuron decreased amount) nomo<zf3952/zf3952>; ion84Tg/ion84Tg ZDB-PUB-240123-5; (glutamatergic neuron decreased amount) nomo<zf3952/zf3952>; nns14Tg/nns14Tg ZDB-PUB-240123-5; (decreased amount) nomo<zf3952/zf3952> ZDB-PUB-240123-5
- stmn4: (dorsal region mislocalised) rw0130aTg + MO1-stmn4 ZDB-PUB-161108-3; (dorsal region mislocalised) rw0130aTg + MO2-stmn4 ZDB-PUB-161108-3; (dorsal region increased amount) AB + MO1-stmn4 ZDB-PUB-161108-3; 9 more
- dad: (quality) dad<m549> (AB) ZDB-PUB-060503-2
- plxna1a: (hypoplastic) sb2Tg + MO2-plxna1a ZDB-PUB-210601-8
- csf1ra: (macrophage decreased amount) csf1ra<j4blue/j4blue>; w200Tg ZDB-PUB-150711-2
- spop: (apoptotic) WT + MO1-spop ZDB-PUB-150917-5; (apoptotic) WT + MO2-spop ZDB-PUB-150917-5
- nup133: (axon decreased amount) WT + MO1-nup133 ZDB-PUB-181115-9; (decreased width) WT + MO1-nup133 ZDB-PUB-181115-9
- unm_m413: (hemorrhagic) unm_m413<m413/m413> (AB) ZDB-PUB-970210-24
- chd5: (decreased amount) WT + MO2-chd5 ZDB-PUB-150621-4
- pax2a: (spatial pattern) pax2a<uy221Tg/uy221Tg> ZDB-PUB-161013-9; (increased distribution) pax2a<uy221Tg/uy221Tg> ZDB-PUB-161013-9; (apoptotic) pax2a<unspecified> ZDB-PUB-050610-13; 1 more
- plxna2: (physical object quality) WT + MO1-plxna2 ZDB-PUB-140612-6
- grhl2b (grainyhead like transcription factor 2b): (apoptotic) WT + MO2-grhl2b ZDB-PUB-120111-25
- unm_te356b: (pointed) unm_te356b<te356b/te356b> ZDB-PUB-970210-19
- scgn: (decreased size) AB + MO2-scgn ZDB-PUB-200403-29; (decreased amount) knu3Tg + MO2-scgn ZDB-PUB-200403-29; (decreased size) scgn<zf3193/zf3193> ZDB-PUB-200403-29; 3 more
- pink1: (dopaminergic neuron decreased amount) pink1<gi2/gi2> ZDB-PUB-170404-13
- peli1b: (decreased amount) WT + MO1-peli1b ZDB-PUB-190205-11
- fn1a (fibronectin 1a): (morphology) fn1a<tl43c/tl43c> ZDB-PUB-970210-17; (quality) fn1a<tl43c/tl43c> ZDB-PUB-060503-2
- exosc8: (morphology) rw0Tg + MO1-exosc8 + MO4-tp53 ZDB-PUB-140706-19; (decreased size) exosc8<cu201/cu201> ZDB-PUB-200613-4
- cyld: (increased size) AB + MO1-cyld ZDB-PUB-100105-30
- npc1: (ganglioside GM1 increased amount) AB/TL + MO1-npc1 ZDB-PUB-201021-15; (cholesterol increased amount) AB/TL + MO1-npc1 ZDB-PUB-201021-15
- dharma: (ventral region hypoplastic) dharma<m168/m168> (AB) ZDB-PUB-970210-6
- hcfc1a: (neuronal stem cell increased amount) hcfc1a<co60/+> ZDB-PUB-200612-1; (neural precursor cell proliferation increased occurrence) hcfc1a<co60/+> ZDB-PUB-200612-1; (cell proliferation in midbrain increased occurrence) hcfc1a<co60/+> ZDB-PUB-200612-1
- cltca: (decreased size) cltca<ct116aGt/ct116aGt> (AB/TL) ZDB-PUB-111117-23
- fam50a: (decreased amount) fam50a<ck125a/ck125a> ZDB-PUB-200728-5; (apoptotic process increased process quality) WT + MO1-fam50a ZDB-PUB-200728-5
- znf644b: (spatial pattern) AB + MO1-znf644b ZDB-PUB-160823-4; (apoptotic process increased occurrence) AB + MO1-znf644b ZDB-PUB-160823-4; (mislocalised) AB + MO1-znf644b ZDB-PUB-160823-4; 2 more
- mast3b: (decreased area) knu3Tg + CRISPR1-mast3b + CRISPR2-mast3b + CRISPR3-mast3b + CRISPR4-mast3b ZDB-PUB-220202-14; (decreased distribution) knu3Tg + CRISPR1-mast3b + CRISPR2-mast3b + CRISPR3-mast3b + CRISPR4-mast3b ZDB-PUB-220202-14
- ap1g2: (decreased amount) WT + MO1-ap1g2 ZDB-PUB-170405-7; (morphology) WT + MO1-ap1g2 ZDB-PUB-170405-7
- ypel3: (shape) WT + MO1-ypel3 ZDB-PUB-120510-20
- kif2a: (absent) kif2a<lv102/lv102> ZDB-PUB-210819-1
- cables1: (degenerate) AB/TU + MO1-cables1 ZDB-PUB-110103-18
- hen: (morphology) hen<tq251f/tq251f> ZDB-PUB-970210-30; (quality) hen<tq251f/tq251f> ZDB-PUB-060503-2
- pou5f3: (quality) pou5f3<m793/m793> (AB) ZDB-PUB-060503-2; (morphology) pou5f3<hi349Tg/hi349Tg> ZDB-PUB-020521-9; (quality) pou5f3<hi349Tg> ZDB-PUB-060503-2; 1 more
- spi1b: (myeloid cell decreased amount) zdf11Tg + MO1-spi1b ZDB-PUB-220715-2; (myeloid cell decreased amount) WT + MO1-spi1b ZDB-PUB-220715-2; (blood vasculature has fewer parts of type macrophage) la4Tg; zf149Tg + MO1-spi1b ZDB-PUB-120822-32
- rps3: (aplastic) AB + MO1-rps3 ZDB-PUB-061229-22
- f2: (increased amount) WT + MO1-f2 ZDB-PUB-090518-21
- sfpq: (axon decreased amount) sfpq<tr241/tr241> ZDB-PUB-070330-42; (structure) sfpq<kg41/kg41>; ot1Tg ZDB-PUB-170411-8; (increased amount) sfpq<kg41/kg41> ZDB-PUB-210413-2
- rhoab: (apoptotic) WT + MO1-rhoab ZDB-PUB-070920-21
- stag2b: (increased amount) stag2b<nz207/nz207>; ia5Tg/+ ZDB-PUB-201208-60; (Wnt signaling pathway increased occurrence) stag2b<nz207/nz207>; ia5Tg/+ ZDB-PUB-201208-60
- ndufb7 (NADH:ubiquinone oxidoreductase subunit B7): (neuron decreased volume) rw0130aTg + MO1-ndufb7 ZDB-PUB-250303-21
- pbx4 (pre-B-cell leukemia transcription factor 4): (decreased amount) pbx4<b557/b557> ZDB-PUB-110701-9
- tbx1: (neural crest cell decreased amount) AB + MO2-tbx1 ZDB-PUB-100614-24; (morphology) tbx1<tu285/tu285> ZDB-PUB-970210-30; (quality) tbx1<tu285/tu285> ZDB-PUB-060503-2
- ppp4ca: (shape) WT + MO5-ppp4ca ZDB-PUB-120510-20
- trappc11: (decreased amount) AB + MO1-trappc11 ZDB-PUB-230226-32
- znf143b: (malformed) AB/TL + CRISPR1-znf143b + CRISPR2-znf143b + CRISPR3-znf143b ZDB-PUB-200124-1
- unm_tm79c: (pointed) unm_tm79c<tm79c/tm79c> ZDB-PUB-970210-19
- psen1: (hydrocephalic) WT + MO3-psen1 ZDB-PUB-090706-9; (microglial cell increased amount) psen1<uaa10/+> ZDB-PUB-200125-10
- tubgcp2: (mitotic cell cycle increased process quality) nl1Tg + MO2-tubgcp2 + MO4-tp53 (AB/TL) ZDB-PUB-220911-19; (mitotic cell cycle increased process quality) nl1Tg + MO1-tubgcp2 + MO4-tp53 (AB/TL) ZDB-PUB-220911-19
- mur: (pointed) mur<th257/th257> ZDB-PUB-970210-19
- sgsh: (microglial cell increased distribution) sgsh<mnu301/mnu301> (TU) ZDB-PUB-210603-38; (microglial cell active) sgsh<mnu301/mnu301> (TU) ZDB-PUB-210603-38; (neuroinflammatory response increased process quality) sgsh<mnu301/mnu301> (TU) ZDB-PUB-210603-38
- ap1m3: (morphology) AB + MO1-ap1m3 ZDB-PUB-131115-9
- hsbp1b (heat shock factor binding protein 1b): (decreased amount) WT + MO1-hsbp1b ZDB-PUB-140303-9
- katnb1: (decreased size) rw0130aTg + MO1-katnb1 ZDB-PUB-141219-4
- cdk9: (hypoplastic) WIK + MO3-cdk9 ZDB-PUB-161008-8
- kdm6al: (nucleus elongated) AB/TL + MO2-kdm6al + MO3-kdm6al ZDB-PUB-150515-6; (neuron differentiation decreased process quality) AB/TL + MO2-kdm6al + MO3-kdm6al ZDB-PUB-150515-6
- insrb (insulin receptor b): (decreased size) WT + MO1-insrb ZDB-PUB-080825-33
- mgr: (quality) mgr<m480> (AB) ZDB-PUB-060503-2
- tdgf1: (posterior region increased amount) tdgf1<m134/m134> ZDB-PUB-151201-2
- rraga (Ras-related GTP binding A): (microglial cell migration decreased occurrence) rraga<st77/st77>; gl22Tg/gl22Tg ZDB-PUB-220901-6; (microglial cell decreased amount) rraga<st77/st77> ZDB-PUB-220901-6; (microglial cell decreased amount) rraga<st77/st77>; gl22Tg/gl22Tg ZDB-PUB-220901-6
- dab2: (increased amount) ia5Tg/+; zn1Tg/+ + CRISPR1-dab2 ZDB-PUB-160113-5
- dact1: (decreased size) WT + MO1-dact1 ZDB-PUB-041115-3
- camk2n2a: (elongated) WT + MO1-camk2n2a + MO4-tp53 ZDB-PUB-101011-53
- marcksl1b: (morphology) WT + MO2-marcksl1b ZDB-PUB-160825-7
- unm_ts40: (pointed) unm_ts40<ts40/ts40> ZDB-PUB-970210-19
- slc18a2: (decreased distribution) slc18a2<zf3752/zf3752> ZDB-PUB-210818-11
- zfp36l2: (decreased size) WT + MO1-zfp36l2 ZDB-PUB-240207-1
- rnf152 (ring finger protein 152): (decreased amount) WT + MO1-rnf152 ZDB-PUB-171226-2
- pla2g6: (increased amount) TL + MO1-pla2g6 + MO4-tp53 ZDB-PUB-180119-5; (axon defasciculated) TL + MO1-pla2g6 + MO4-tp53 ZDB-PUB-180119-5; (axonal fasciculation decreased occurrence) TL + MO1-pla2g6 + MO4-tp53 ZDB-PUB-180119-5; 2 more
- cdh2 (cadherin 2, type 1, N-cadherin (neuronal)): (quality) cdh2<fr7/fr7> ZDB-PUB-060503-2; (dorsal region has extra parts of type neuron) cdh2<fr7/fr7> ZDB-PUB-020716-24; (cell loose) cdh2<tg299b/tg299b> ZDB-PUB-970210-17; 8 more
- kctd13: (hypoplastic) WT + MO1-kctd13 ZDB-PUB-120522-13
- sug: (quality) sug<te352/te352> ZDB-PUB-060503-2; (morphology) sug<te352/te352> ZDB-PUB-970210-16
- snx27a: (decreased size) knu3Tg + MO1-snx27a ZDB-PUB-210901-2
- top2a: (atrophied) top2a<ucd3/ucd3> (AB) ZDB-PUB-111129-29
- slc6a3: (dopaminergic neuron decreased amount) slc6a3<zf3173/zf3173> ZDB-PUB-190724-18; (neuron decreased amount) slc6a3<zf3173/zf3173> ZDB-PUB-190724-18; (neuron morphology) slc6a3<zf3173/zf3173> ZDB-PUB-190724-18; 1 more
- rb1: (neoplastic) WT + CRISPR1-rb1 ZDB-PUB-180622-18; (cell population proliferation increased occurrence) rb1<is54/is54> ZDB-PUB-220311-14
- dock8: (microglial cell migration decreased process quality) dock8<szy104/szy104>; hkz04tTg (AB) ZDB-PUB-220819-1; (microglial cell migration decreased rate) dock8<szy104/szy104>; hkz04tTg (AB) ZDB-PUB-220819-1
- pla2g4ab: (decreased size) WT + MO1-pla2g4ab ZDB-PUB-151209-2
- cybb: (axon mislocalised) cybb<pu22/pu22> (AB) ZDB-PUB-180530-1
- kmt2d: (nucleus elongated) AB/TL + MO2-kmt2d + MO3-kmt2d ZDB-PUB-150515-6; (neuron differentiation decreased process quality) AB/TL + MO2-kmt2d + MO3-kmt2d ZDB-PUB-150515-6
- pdgfrb (platelet-derived growth factor receptor, beta polypeptide): (pericyte increased amount) pdgfrb<ion33dTg/ion33dTg>; c369Tg/c369Tg; ion252dTg/ion252dTg; um13Tg/um13Tg ZDB-PUB-240105-21
- nde1: (apoptotic process increased process quality) nde1<zf3784/zf3784> (TU) ZDB-PUB-220305-9
- zic2a: (malformed) WT + MO1-zic2a + MO2-zic2a ZDB-PUB-070122-30; (malformed) WT + MO3-zic2a ZDB-PUB-070122-30
- cep55l: (apoptotic process increased process quality) cep55l<e48/e48> ZDB-PUB-150211-5
- rfx4: (dorsal region decreased amount) rfx4<uw8013/uw8013> ZDB-PUB-171216-6
- alox12: (decreased size) AB + MO1-alox12 ZDB-PUB-111207-10
- cdk10: (morphology) WT + MO1-cdk10 + MO4-tp53 ZDB-PUB-130816-36; (apoptotic) WT + MO1-cdk10 + MO4-tp53 ZDB-PUB-130816-36
- rnf2: (decreased distribution) rnf2<ihb806/ihb806> (AB) ZDB-PUB-220921-1; (absent) rnf2<ihb806/ihb806> (AB) ZDB-PUB-220921-1
- vegfba (vascular endothelial growth factor Ba): (vasculature development disrupted) y1Tg + MO1-vegfba ZDB-PUB-151021-9
- nes: (decreased size) AB + MO1-nes ZDB-PUB-100223-59; (apoptotic) AB + MO1-nes ZDB-PUB-100223-59; (disorganized) AB + MO1-nes ZDB-PUB-100223-59
- unm_tp230: (quality) unm_tp230<tp230> ZDB-PUB-060503-2
- exosc9: (deformed) rw0Tg + MO1-exosc9 ZDB-PUB-180508-10; (deformed) rw0Tg + CRISPR2-exosc9 ZDB-PUB-180508-10; (decreased size) exosc9<cu202/cu202> ZDB-PUB-200613-4
- foxh1: (posterior region increased amount) foxh1<m768/m768> ZDB-PUB-151201-2
- jmjd6: (decreased size) WT + MO2-jmjd6 ZDB-PUB-041008-11
- vmp1: (autophagy process quality) vmp1<jt3/jt3> (RW) ZDB-PUB-190919-1
- vrk1: (decreased diameter) vrk1<zf4093/zf4093> (AB) ZDB-PUB-230712-36; (decreased area) vrk1<zf4093/zf4093> (AB) ZDB-PUB-230712-36
- f10: (hemorrhagic) f10<mi4003/mi4003> ZDB-PUB-170604-2
- katnal2: (decreased area) katnal2<zf3701/zf3701> ZDB-PUB-220813-3; (decreased distance forebrain) katnal2<zf3701/zf3701> ZDB-PUB-220813-3
- prmt8b: (decreased size) WT + MO2-prmt8b ZDB-PUB-130416-8; (decreased width) WT + MO2-prmt8b ZDB-PUB-130416-8
- rbbp4: (cell population proliferation increased occurrence) rbbp4<is60/is60> ZDB-PUB-220311-14; (apoptotic) rbbp4<is60/is60> ZDB-PUB-220311-14; (decreased size) rbbp4<is60/is60> ZDB-PUB-220311-14
- tsc22d3: (decreased size) AB + MO1-tsc22d3 ZDB-PUB-130610-58
- unm_tc234e: (pointed) unm_tc234e<tc234e/tc234e> ZDB-PUB-970210-19
- ehmt2: (apoptotic process increased occurrence) AB + MO1-ehmt2 ZDB-PUB-160823-4; (decreased amount) AB + MO1-ehmt2 ZDB-PUB-160823-4; (morphology) AB + MO1-ehmt2 ZDB-PUB-160823-4
- trappc9: (decreased distribution) trappc9<scu306/scu306> (AB) ZDB-PUB-230707-40; (decreased distribution) trappc9<scu307/scu307> (AB) ZDB-PUB-230707-40; (decreased distribution) trappc9<scu303/scu303> (AB) ZDB-PUB-230707-40; 4 more
- rot: (quality) rot<m323> (AB) ZDB-PUB-060503-2; (quality) rot<m345> (AB) ZDB-PUB-060503-2
- pycr1b: (decreased size) WT + MO2-pycr1b ZDB-PUB-150414-9
- fgf22: (mislocalised) WT + MO1-fgf22 ZDB-PUB-231003-57; (morphology) WT + MO1-fgf22 + MO4-tp53 ZDB-PUB-130710-39; (morphology) WT + MO1-fgf22 ZDB-PUB-130710-39; 1 more
- pal: (quality) pal<m482> (AB) ZDB-PUB-060503-2
- alkbh4: (absent) alkbh4<tsu20/tsu20> ZDB-PUB-170920-7
- vps16 (VPS16 core subunit of CORVET and HOPS complexes): (myelination disrupted) ue2Tg + CRISPR1-vps16 ZDB-PUB-210504-13; (apoptotic process increased process quality) vps16<wsu4/wsu4> (AB) ZDB-PUB-240713-22; (myelination decreased process quality) vps16<wsu4/wsu4> (AB) ZDB-PUB-240713-22
- shank3a: (apoptotic) nksaigff213aGt; nns14Tg + MO2-shank3a ZDB-PUB-150418-11; (GABAergic neuron decreased amount) WT + MO2-shank3a ZDB-PUB-150418-11
- boc: (ventral region physical object quality) WT + MO1-boc ZDB-PUB-101201-47; (ventral region physical object quality) boc<ty54z/ty54z> ZDB-PUB-101201-47
- unm_tw17a: (pointed) unm_tw17a<tw17a/tw17a> ZDB-PUB-970210-19
- dre-mir-7ba: (decreased size) zf148Tg + MO1-dre-mir-7ba ZDB-PUB-130312-27; (decreased size) knu3Tg + MO1-dre-mir-7ba ZDB-PUB-130312-27; (decreased volume) knu3Tg + MO1-dre-mir-7ba ZDB-PUB-130312-27
- appb: (decreased amount) appb<zf3355/zf3355> (AB) ZDB-PUB-200625-3
- acvr2aa: (apoptotic) WT + MO1-acvr2aa ZDB-PUB-050701-3
- st3gal5: (cell death increased occurrence) WT + MO1-st3gal5 ZDB-PUB-130919-3
- psen2: (hydrocephalic) WT + MO2-psen2 ZDB-PUB-090706-9
- bida: (quality) bid<to15c> ZDB-PUB-060503-2; (increased size) bid<to15c/to15c> ZDB-PUB-970210-17
- mib1: (dorsal region increased distribution) mib1<ta52b/ta52b> ZDB-PUB-240609-9; (increased amount) mib1<hi904Tg/hi904Tg> ZDB-PUB-101018-27; (increased distribution) mib1<ta52b/ta52b> ZDB-PUB-240609-9
- cnbpa (CCHC-type zinc finger, nucleic acid binding protein a): (malformed) WT + MO2-cnbpa ZDB-PUB-111027-14; (malformed) WT + MO1-cnbpa ZDB-PUB-070513-1
- gabra2a: (decreased amount) AB + MO1-gabra2a ZDB-PUB-171113-12; (dorsal region decreased amount) AB + MO1-gabra2a ZDB-PUB-171113-12
- prpf4: (cell death increased occurrence) prpf4<tsu243Tg/tsu243Tg> ZDB-PUB-180904-3
- znf644a: (morphology) AB + MO1-znf644a ZDB-PUB-160823-4; (spatial pattern) AB + MO1-znf644a ZDB-PUB-160823-4; (decreased amount) AB + MO1-znf644a ZDB-PUB-160823-4; 1 more
- dhcr7: (cholesterol decreased amount) AB/TL + MO1-dhcr7 ZDB-PUB-201021-15
- rdy: (quality) rdy<m369> (AB) ZDB-PUB-060503-2
- otx2b: (decreased amount) otx2b<tud44a/tud44a>; otx2b<tud44Tg/tud44Tg> (AB) ZDB-PUB-180214-11
- coasy (Coenzyme A synthase): (morphology) AB + MO1-coasy ZDB-PUB-161129-5
- ctcf (CCCTC-binding factor (zinc finger protein)): (morphology) WT + MO3-ctcf ZDB-PUB-180504-13; (morphology) WT + MO4-ctcf ZDB-PUB-180504-13
- ppm1f: (decreased size) WT + MO1-ppm1f ZDB-PUB-090622-1
- lpin1a: (decreased amount) AB + MO2-lpin1a ZDB-PUB-210120-2
- kdm6a: (neuron differentiation decreased process quality) AB/TL + MO3-kdm6a + MO4-kdm6a ZDB-PUB-150515-6; (nucleus elongated) AB/TL + MO3-kdm6a + MO4-kdm6a ZDB-PUB-150515-6
- LOC101883808: (decreased width) WT + MO1-klhdc1 ZDB-PUB-210407-72; (decreased volume) WT + MO1-klhdc1 ZDB-PUB-210407-72; (decreased amount) WT + MO1-klhdc1 ZDB-PUB-210407-72
- syngap1b: (GABAergic neuron decreased amount) WT + MO1-syngap1b ZDB-PUB-150418-11; (apoptotic) nksaigff213aGt; nns14Tg + MO1-syngap1b ZDB-PUB-150418-11
- eed: (neuroblast decreased distribution) eed<ul4/ul4> (TU) ZDB-PUB-211129-62; (glioblast decreased distribution) eed<ul4/ul4> (TU) ZDB-PUB-211129-62; (decreased distribution) eed<ul4/ul4> (TU) ZDB-PUB-211129-62
- tcf7l1a: (quality) tcf7l1a<m881/m881> ZDB-PUB-060503-2; (hypoplastic) tcf7l1a<m881/m881> (AB) ZDB-PUB-001102-1
- unm_tq262a: (quality) unm_tq262a<tq262a> ZDB-PUB-060503-2; (morphology) unm_tq262a<tq262a/tq262a> ZDB-PUB-970210-16
- mettl5: (decreased size) nl1Tg + MO2-mettl5 ZDB-PUB-191001-1; (decreased size) nl1Tg + MO1-mettl5 ZDB-PUB-191001-1
- taf1 (TAF1 RNA polymerase II, TATA box binding protein (TBP)-associated factor): (decreased amount) taf1<stl456/stl456> ZDB-PUB-231002-109
- atp7a (ATPase copper transporting alpha): (copper-63 decreased amount) atp7a<gw71/gw71> ZDB-PUB-180307-4
- agbl2: (granular) WT + MO2-agbl2 + MO4-tp53 ZDB-PUB-190323-4; (opaque) WT + MO2-agbl2 + MO4-tp53 ZDB-PUB-190323-4; (opaque) WT + MO1-agbl2 ZDB-PUB-190323-4; 3 more
- mych: (increased width) AB + MO1-mych ZDB-PUB-080501-11
- unm_m557: (quality) unm_m557<m557> (AB) ZDB-PUB-060503-2
- gec: (quality) gec<m469> (AB) ZDB-PUB-060503-2
- nr2f1a: (apoptotic process increased frequency) nr2f1a<sud21/sud21> ZDB-PUB-240124-11
- fgf16: (morphology) WT + MO2-fgf16 ZDB-PUB-141031-2; (morphology) WT + MO1-fgf16 ZDB-PUB-141031-2; (apoptotic process increased occurrence) WT + MO1-fgf16 ZDB-PUB-141031-2
- kdm1a: (apoptotic) AB + MO2-kdm1a ZDB-PUB-090505-20
- unm_tl43f: (pointed) unm_tl43f<tl43f/tl43f> ZDB-PUB-970210-19
- ddb1 (damage specific DNA binding protein 1): (cell death increased occurrence) ddb1<m863/m863> ZDB-PUB-150801-8
- vegfc: (lymph vessel has fewer parts of type endothelial cell) vegfc<hu5055/hu5055>; nim5Tg; nz101Tg; uq8bhTg ZDB-PUB-170502-5; (lymph vessel has fewer parts of type endothelial cell) vegfc<hu5055/hu5055>; nz101Tg; y7Tg ZDB-PUB-170502-5
- rfc5: (apoptotic process increased occurrence) rfc5<ck171a/ck171a> ZDB-PUB-241008-4
- pitpnc1a (phosphatidylinositol transfer protein cytoplasmic 1a): (increased amount) pitpnc1a<u506/u506> (AB/TL) ZDB-PUB-180809-7
- aus: (quality) aus<t294> ZDB-PUB-060503-2
- st8sia3 (ST8 alpha-N-acetyl-neuraminide alpha-2,8-sialyltransferase 3): (agenesis) WT + MO1-st8sia3 ZDB-PUB-080227-20
- sdc4: (ventricular zone increased amount) AB + MO3-sdc4 ZDB-PUB-160505-3; (increased amount) AB + MO3-sdc4 ZDB-PUB-160505-3
- lef1: (morphology) WT + MO2-lef1 ZDB-PUB-070122-30
- f2r (coagulation factor II thrombin receptor): (hemorrhagic) s843Tg; sd2Tg + MO1-f2r ZDB-PUB-120807-40
- maza: (shape) WT + MO1-maza ZDB-PUB-120510-20
- lima1a: (decreased amount) lima1a<tud39Gt/+> (AB) ZDB-PUB-151119-16; (absent) lima1a<tud39Gt/tud39Gt> (AB) ZDB-PUB-151119-16
- mast3a: (increased area) knu3Tg + CRISPR1-mast3a + CRISPR2-mast3a + CRISPR3-mast3a + CRISPR4-mast3a ZDB-PUB-220202-14; (increased distribution) knu3Tg + CRISPR1-mast3a + CRISPR2-mast3a + CRISPR3-mast3a + CRISPR4-mast3a ZDB-PUB-220202-14
- qdprb.1: (morphology) AB + MO1-qdprb.1 + MO4-tp53 ZDB-PUB-190418-19; (morphology) AB + MO1-qdprb.1 ZDB-PUB-190418-19; (decreased amount) AB + MO1-qdprb.1 ZDB-PUB-190418-19; 1 more
- smo: (quality) smo<hi1640Tg> ZDB-PUB-060503-2; (quality) smo<hi229Tg> ZDB-PUB-060503-2
- dyrk1aa: (hemorrhagic) dyrk1aa<krb1/krb1> ZDB-PUB-190507-7
- gon4lb: (apoptotic process increased occurrence) gon4lb<tu24/tu24> ZDB-PUB-100105-1
- bptf: (apoptotic process increased occurrence) WT + CRISPR1-bptf ZDB-PUB-170926-13
- tcf7: (morphology) WT + MO1-tcf7 ZDB-PUB-070122-30
- znf143a: (malformed) AB/TL + CRISPR1-znf143a + CRISPR2-znf143a + CRISPR3-znf143a ZDB-PUB-200124-1
- unm_ty19a: (pointed) unm_ty19a<ty19a/ty19a> ZDB-PUB-970210-19
- syn3 (synapsin III): (decreased amount) AB + MO1-syn3 ZDB-PUB-221212-1
- sbno2a: (morphology) WT + MO1-sbno2a ZDB-PUB-111011-8
- prnprs3: (morphology) WT + MO4-prnprs3 ZDB-PUB-101108-21; (apoptotic) WT + MO4-prnprs3 ZDB-PUB-101108-21
- exosc5: (decreased size) EKW + CRISPR1-exosc5 ZDB-PUB-200805-1
- badb: (morphology) AB + MO4-badb ZDB-PUB-210603-2
- mfsd2aa: (regulation of blood-brain barrier permeability disrupted) lri500Tg; s896Tg + CRISPR2-mfsd2aa + CRISPR3-mfsd2aa ZDB-PUB-190821-6; (regulation of blood-brain barrier permeability disrupted) mfsd2aa<hm37/hm37>; s896Tg ZDB-PUB-190821-6
- uba2: (decreased size) uba2<nni101/nni101> (AB/TL) ZDB-PUB-210528-4
- tlcd3ba: (shape) WT + MO1-tlcd3ba ZDB-PUB-120510-20
- ogg1 (8-oxoguanine DNA glycosylase): (apoptotic) WT + MO1-ogg1 ZDB-PUB-131029-13; (cell population proliferation decreased occurrence) WT + MO1-ogg1 ZDB-PUB-131029-13
- mab21l2: (decreased amount) mab21l2<mw715/mw715> ZDB-PUB-241027-7; (apoptotic process increased occurrence) mab21l2<mw701/mw701> ZDB-PUB-150227-5; (apoptotic process increased occurrence) mab21l2<mw702/mw702> ZDB-PUB-150227-5
- sbno1: (morphology) WT + MO1-sbno1 ZDB-PUB-111011-8; (decreased width) WT + MO1-sbno1 ZDB-PUB-111011-8
- abf: (quality) abf<rw715> ZDB-PUB-060503-2
- unm_tw3a: (pointed) unm_tw3a<tw3a/tw3a> ZDB-PUB-970210-19
- npc2.1: (myelination decreased process quality) npc2.1<waw302/waw302> (TL) ZDB-PUB-210515-9; (vacuolated) npc2.1<waw302/waw302> (TL) ZDB-PUB-210515-9
- insra: (decreased size) WT + MO1-insra ZDB-PUB-080825-33
- fgf8a (fibroblast growth factor 8a): (morphology) fgf8a<ti282a/ti282a> ZDB-PUB-081031-1; (posterior region absent) AB + MO1-fgf8a ZDB-PUB-170512-2; (mislocalised) AB + MO1-fgf8a ZDB-PUB-170512-2; 3 more
- clec16a (C-type lectin domain containing 16A): (mitochondrion damaged) WT + CRISPR1-clec16a ZDB-PUB-221221-4; (autophagosome increased amount) WT + CRISPR1-clec16a ZDB-PUB-221221-4; (lysosome increased amount) WT + CRISPR1-clec16a ZDB-PUB-221221-4
- trim33 (tripartite motif containing 33): (macrophage decreased amount) trim33<t30813/t30813> (TU) ZDB-PUB-170721-7; (macrophage decreased amount) trim33<t30813/t30813>; ump2Tg ZDB-PUB-170721-7
- mlc1: (lesioned) mlc1<fh328/fh328> ZDB-PUB-191123-3; (physical object quality) mlc1<fh328/fh328> ZDB-PUB-140516-9
- flt4 (fms related receptor tyrosine kinase 4): (lymph vessel lacks all parts of type endothelial cell) nz101Tg; s843Tg + MO3-flt4 ZDB-PUB-170502-5
- gad1b (glutamate decarboxylase 1b): (morphology) WIK + MO2-gad1b ZDB-PUB-180913-8; (morphology) WIK + MO1-gad1b ZDB-PUB-180913-8
- ccbe1: (lymph vessel lacks all parts of type endothelial cell) nz101Tg; s843Tg + MO1-ccbe1 ZDB-PUB-170502-5
- adarb1a: (apoptotic process increased process quality) WT + MO2-adarb1a ZDB-PUB-140514-8; (apoptotic process increased process quality) WT + MO1-adarb1a ZDB-PUB-140514-8
- nhlrc2: (cell vacuolated) AB + MO1-nhlrc2 ZDB-PUB-180210-6; (cell degenerate) AB + MO1-nhlrc2 ZDB-PUB-180210-6
- vps11: (cell death increased occurrence) vps11<wsu1/wsu1> (AB) ZDB-PUB-160428-3
- txnb: (decreased size) WT + MO1-txnb + MO5-tp53 ZDB-PUB-190717-5
- mgaa: (apoptotic) WT + MO1-mgaa ZDB-PUB-100105-40
- unm_tg239a: (quality) unm_tg239a<tg239a> ZDB-PUB-060503-2; (morphology) unm_tg239a<tg239a/tg239a> ZDB-PUB-970210-29
- slc16a2: (decreased size) AB + MO5-slc16a2 ZDB-PUB-140601-8; (decreased amount) AB + MO5-slc16a2 ZDB-PUB-171204-35; (oligodendrocyte decreased amount) slc16a2<biu4/biu4>; ck1Tg ZDB-PUB-160925-3
- gdpd3a: (shape) WT + MO1-gdpd3a ZDB-PUB-120510-20
- apoeb: (hemorrhagic) apoeb<sih4/sih4>; y1Tg ZDB-PUB-221029-9
- med12: (malformed) med12<y82/y82> ZDB-PUB-110519-15; (decreased size) med12<y82/y82> ZDB-PUB-110519-15; (deformed) med12<y82/y82> ZDB-PUB-110519-15
- pggt1b: (hemorrhagic) WT + MO3-pggt1b ZDB-PUB-121206-44
- cygb1: (decreased amount) cygb1<sud20/sud20> (RW) ZDB-PUB-201229-21; (cell death increased process quality) cygb1<sud20/sud20> (RW) ZDB-PUB-201229-21; (flattened) cygb1<sud20/sud20> (RW) ZDB-PUB-201229-21; 1 more
- rfc2: (apoptotic process increased occurrence) rfc2<ck179a/ck179a> ZDB-PUB-241008-4

Further genes annotated to more specific terms (279):
ahctf1, ahr2, aldh7a1, ambra1a, ambra1b, ankk1, aoi, ap4s1, apc, arl6ip1, armc9, arrb1, atoh7, atp1a1a.1, auts2a, awa, banp, birc6-as2, blc, bloc1s1, bloc1s2, brd, brf1b, brsk2b, ca8,
ccdc57, cct3, cct5, cdh11, cdh23, cdh4, cdnf, cfdp1, chd1l, chd2, chd8, chm, chmp1a, chn1, chp1, cldn5a, clpb, cnnm2b, cob, col4a5, col4a6, cpsf1, csf1a, csf1rb, cyfip1,
cyfip2, daam1a, dab1a, dag1, dagla, deg, depdc5, dfd, dhps, disc1, dkc1, dmbx1a, dmbx1b, doy, dpysl2b, dry, dscaml1, ednraa, eftud2, eif2b2, eif2b5, elf3, en2a, erbb4a, esa,
exa, ext2, fgfr2, fmr1, foxl1, fsta, ful, furina, gabra1, gad2, gak, gba1, gdf6a, gins1, gins2, gli1, gli2a, gna, gnl3, gpr132b, gpr34a, hdac1, hhip, id3, ift54,
igf2bp1, il34, irf2bpl, irf8, josd2, kcnb1, kif5aa, kif6, klf4, lamb1a, lamc1, lepa, lgi1b, lifrb, lnf, lrrc8aa, lrrc8ab, lzic, map2k5, mcm3, mcoln1a, med13b, med14, meis1b, melk,
mgo, mia2, mid1ip1b, mif, mio, mixl1, mmp2, mob4, myh10, ncapg2, ndr1, neo1a, nlk2, nos1, nos2b, notch3, nova1, nox5, npas4l, nr0b1, nr2f1b, nrg1, nrp1a, nup107, nup62l,
oip5-as1, olfm1a, olfm2a, oprm1, otud4, pank2, pcdh19, pcsk9, pec, pes1, phox2a, pigk, pold1, pomt2, prim1, psm6, psmd12, ptch2, ptpro, qtman, ranbp9, rec, reln, rnaset2, rnf170,
rnf216, robo2, rpl11, rpl24, rpl28, rpl35, rpl35a, rpl36a, rpl38, rpl5a, rpl6, rplp0, rplp2b, rps15, rps15a, rps19, rps29, rps3a, rps8a, rtn4a, rtn4b, sar1b, scn1lab, sema3d, sema6ba,
sema6bb, shir, slbp, slc25a46, slc2a1a, slc37a2, slc7a6os, snx14, socs3b, sox32, sox6, spout1, stim2a, stim2b, strn3, stx1b, stxbp1b, tem, tep, tew, tmem260, tnfaip1, togaram1, top2b, tpp1,
tsc2, tspy, uhrf1, unm_m112, unm_m184, unm_m318, unm_m66, unm_ta53b, unm_tc11a, unm_tc233b, unm_tc265y, unm_tc294a, unm_tc31, unm_tc38, unm_te322, unm_te374b, unm_tg279, unm_tj20c, unm_tj229g, unm_tl17e, unm_tm147z, unm_tm308, unm_tm46b, unm_tm81, unm_tp32,
unm_tq235b, unm_ts276f, unm_tt227c, unm_tt227d, unm_tv56, unm_tv59z, unm_tw202, unm_ty103a, unm_ty17e, unm_ty224, unm_ty6z, unm_ty77z, unm_ty85a, usp3, van, vars1, vldlr, vwc2, vwc2l, walk, wif1, wnt1, wnt8b, woe, yug,
zeb2b, zgc:112052, zic5, znhit3

Identifier: ZFA:0000128
Synonyms: mesencephalon
Parent terms: is a anatomical entity; is a multi-tissue structure; part of brain
Child terms with annotated genes: tectal ventricle (49); tegmentum (35); optic tectum (293); torus longitudinalis (1); torus semicircularis (3); midbrain nucleus (8)
